# outer SZ in posterior parahippocampal cortex

Organism: Homo sapiens
Source: Harmonizome dataset Allen Brain Atlas Prenatal Human Brain Tissue Gene Expression Profiles
Set type: tissue
Association: gene-tissue associations by differential expression of gene across tissues
Measurement: gene expression by microarray

High expression (1592):
OR2AE1, ADCYAP1R1, TMEM144, ABCC5, INTS2, ZBED2, ELANE, PRDM15, JRKL, ZNF74, PRKY, ZNF274, CCDC142, LRRC8E, DYNLRB1, KIF14, C1QB, ZNF195, ELAPOR1, FCAR, BCOR, DPP9, GSDMB, PRAME, PTPRS,
DOCK2, EP300, KMT2A, CYSLTR2, ZG16, LCE3D, FAM90A27P, PARVB, BRD10, ZNF608, BSDC1, OR10G4, GIPC3, ZNF331, HLA-F-AS1, SMC1A, NACA2, GUSBP1, EXOC4, ATP6V0E2-AS1, CACNA2D4, NAB2, FCRL5, NCOR1P1, CLDN20,
SCIMP, RNASE10, GUSBP2, CNOT3, BTF3P11, SLED1, AKAP8, HUS1, MIGA2, NACA4P, GKN2, KRTAP4-2, ARSJ, HNRNPDL, SHB, PLD4, APOA4, GUCY2C, SSU72L6, RNF103, LCE1B, FUT8-AS1, PGAP1, CXCR2, ZSCAN12P1,
PIK3CG, LINC00907, PARN, LCP1, RPL39, PGGHG, SEC63, PHF20L1, TAS2R43, HCK, SMARCC1, CRYBB1, CMTR1, VSIG4, SLC2A9, LOC199882, AMY1B, PRKX, RPL3L, DNM2, GPR183, TRIR, OLR1, RAD23A, SNAP29,
KCNH8, ZKSCAN5, LRRC39, CCNT1, APOBEC3A, RPL31, SIGLEC8, AMY2A, TRIM64B, C5AR1, SLC11A1, SLC43A1, CXCR2P1, ALX4, KMT2C, RBBP9, LCN6, ROCK1, VHRT, MYO1H, TAS2R4, FLJ43681, SCNN1G, FBXW12, ALDH8A1,
RXFP1, ITGAX, SNRPF, STAT3, NEK3, ST13P18, SPTA1, BTBD8, DPYD, BLNK, PHF7, SMARCAL1, SLC37A2, SEPTIN8, CD5L, TREM2, C1QC, LY86, SUGT1, CIRBP-AS1, LOC441455, TTC28, CCL4, NAA15, UNC79,
DPY19L1, SNRPE, PRAG1, TXNIP, LAT, OTUD7B, KLHL6, HAVCR2, SNRPA, TPRXL, KBTBD2, UNC45B, CNDP1, OR9Q1, BRAP, KDM2A, SPNS3, OR2H1, LRCOL1, ASCC2, UMODL1, SUCNR1, CEPT1, XPC, HNRNPA1P12,
UPF3B, RPL30, KYAT1, CSF2RA, TTPA, NRROS, RPS24, WEE2-AS1, TPCN2, SLC16A13, MNDA, ANKFY1, ZNF135, TRMT13, APBB1IP, IL18RAP, ZNF683, FOLR2, FNBP1, LTN1, TBC1D22B, CD14, ERP27, ZNF746, ADORA3,
ST13P2, GCC1, PTPN23, HM13, LCN2, PTDSS2, RASGRF1, PCDH8, RBM25, LILRB2, PXT1, C19orf38, HHEX, TAF1, SPDYC, SPP1, CTPS2, KIF5B, ZDBF2, FOXO3, GPR34, GUSBP11, PTPRC, JAG1, EPB41L5,
ELOA, EFNB2, AKAP9, PILRA, CD180, ZNF454, DYNC2I1, DUBR, FOXP4, MTNAP1, LOC340085, PIGG, KCNN1, TNFSF18, PARVG, RPA4, CD300C, CD84, RFFL, RPL23AP53, NLRP2, OR51I2, DEF6, ETS1, SYCP2L,
SLC66A1, SON, NACA, RIGI, MILR1, GUSBP3, NCF4, PHF21B, MCPH1, GRAP2, ZMYM5, LAPTM5, PLXNA2, FYB1, ZNF490, GPBAR1, DCTN4, GON4L, CRYGS, ASXL3, CCL3L1, GRHL1, TRIM9, RPL21, CYB5R4,
PXDNL, PCDHGA2, HPSE, ZNF649, AP1B1, NOPCHAP1, SHLD2, STYXL2, HELB, SYK, LUC7L3, CDH4, NLRC4, LRTM2, ITGAM, IGSF3, TOR4A, ABCG1, ATXN7, SESN1, KLHL25, ST13P4, FSIP2, TIFAB, TRIP12,
IL10RB-DT, HPGDS, LOC100132356, LILRP2, WDR47, INTS9, FUT4, OPRD1, ICAM1, ZHX1, BAZ1B, MYOZ2, RPL23AP7, ADPGK, CD53, LPCAT3, ARHGAP21, RBBP6, RNASET2, CHD2, NLRC5, FKBP4, ZFP69B, KMT5B, AIF1,
HNRNPA1P35, FCGR1BP, ARHGDIB, SLC38A11, ADNP, LCE2C, XKR7, STX2, SHARPIN, NAT8B, UQCRBP1, APPL2, RNF19B, C2, PLEKHM1, PANX1, DUOXA2, ZNF615, P2RY13, RSF1, PARP16, KLHL9, PIGH, EIF3F, OR9G1,
KLF3-AS1, G6PD, CLDN7, PJVK, OR10R2, GRK7, SLC6A6, SUSD3, LY6G5B, CCL3, RASGRP3, NPAP1, ALDH3A1, SAA1, SORL1, AAAS, KANSL1L, DUSP11, NUMA1, IGBP1, MKNK1, KLHL12, NRP1, CST6, RTL5,
SLTM, SAMSN1, HNRNPA1P60, CD68, RASAL3, STK40, SLC29A3, NPL, FAM171A1, CCNK, POLR2B, UFC1, PHF21A, SMPD4, STAM, SKP2, PPFIBP2, CCNG2, SYF2, TYROBP, C18orf15, CFP, SACK1E, PPP2R3A, CARM1,
BNIPL, C18ORF21, CH25H, WDFY4, RIPK1, EAF1, SEMA4D, TMEM45B, MYO1F, NXN, RACK1, LST1, PLS3, IL1RN, ADAM28, RBM48, ZNF350, ST13, GMIP, SLC10A7, PTRHD1, AGER, BPTF, PEX12, ZNF791,
LILRB3, RBM28, TOP1MT, TMOD4, MARK1, CLEC4A, MAP4K4, CCDC158, ACRBP, RPGRIP1, CILK1, COIL, AQR, HNRNPA1, KIF1A, TCIRG1, C3, UCP2, KLHL35, ROBO1, SLC15A3, MGC27382, SUN2, MESTIT1, LGALS9C,
WIPF1, ZNF462, LARGE2, RIOK2, SH3RF3-AS1, PAK1, LAIR1, CD33, ANKRD36B, ASB14, BLTP3B, RPL7A, ARID4B, KCNE3, GPR107, C3AR1, HCLS1, IGDCC3, SART3, NEB, GOLGA8A, RPL3P2, DOCK8-AS1, TFCP2L1, IGSF6,
PLEK, LHX6, CIMAP1C, HNRNPA1P33, C7orf33, LILRB4, ZBTB40, RBMXL3, SLC30A1, RPL36AL, LDLRAP1, FOXQ1, CD276, TBL3, ANKRD36BP2, FBXL20, RPL21P44, USH2A, CORT, CIRSR, LILRA4, TMED5, ZNF704, SLC16A5, KCNQ3,
NADK2, APC2, USP30, CREG1, RASA2, DNAJC11, LINC02210, PIK3CA, ST13P1, APOC1, PHEX, TSPAN13, RNASE6, ADAMTS5, OARD1, PTPN11, HOOK3, IFI16, SBK1, ANKRD40, KRTAP15-1, ATP5PO, L2HGDH, LOC729915, PCDHB11,
PSMD11, SRGAP1, NPM1P39, TIMP2, BTAF1, PDCD6IP, CRYZL1, USP47, CCR1, LCN9, RBM6, PCDHGA3, WDFY2, CHD9, MBTPS2, TAGAP, CALHM5, IFI30, ZFYVE16, DENND4A, EPG5, LOC401242, METTL13, LINC00977, LOC643438,
RPL29P2, ZNF691, CXCL16, RGS10, STX7, HSDL1, TSPAN32, FCGR2A, RPL29, LOC285074, LOC114224, CLDN25, DYNAP, MGAT4D, CAPN3, LOC390282, KLF12, CTSC, ASAH2, TNFRSF10A, OR1L3, GPR65, NLRP3, LATS1, EVI2A,
ZNF562, TAS2R31, TMEM177, ENTPD1, HCCS, TLR7, DUSP21, ALKBH8, PANX2, ZNF552, MFSD8, LRP5L, ARHGEF2, ZNF514, PCDHB9, SCP2D1, CSF1, TMEM131, COG3, INPP5D, PCDHB7, AREL1, PRSS50, POM121L9P, DLX6-AS1,
SFSWAP, NUP205, FRMD4B, NFRKB, SRC, TLR4, CWC25, AMBP, TYMP, GOLGB1, CD2, NSRP1, LOC100132658, PROKR1, HLA-DMB, WDFY1, SST, CLLU1-AS1, DOCK4, TRIM33, SOX11, AOAH, LOC648771, SLC7A7, CTSS,
DDX19A, ZFAS1, ZBTB44, A2M, LOC51145, ACSM5, KLHL17, CSF1R, VPS37A, FAAP20, CECR2, RRN3, TOP1, BCL2A1, PDXDC2P, EPCIP-AS1, SCLT1, RPS18, CD300LF, SECISBP2, NDUFS5P7, CDV3, VASH2, ADGRL4, CERK,
SLAIN2, ZNF581, CD209, S100A11, KRTAP25-1, NHLRC4, GOSR1, BAZ2B, SLC10A2, CYBC1, SNHG5, TMEM236, MAFB, OR7E91P, TXLNA, ABHD18, WDFY3, RAC2, PTCRA, ZNF322P1, PAG1, FCSK, CTR9, WASHC2C, DLX2,
APOBR, LITATS1, PIN4, GABARAP, DENND2D, TBXAS1, RP9, HNRNPA1L2, DOCK11, MR1, PRSS22, CDH11, CATSPER4, PTPN14, CNOT4, ITGB2, KDM4A, KCNRG, APOL4, ZBED11, RAMP2, MERTK, GPNMB, ATRX, SLF2,
ZRSR2, LYL1, LOC401777, LOC100129484, CACNA1S, CHMP1B, CCL5, COQ8B, HLA-DQA2, CLDN14, SLCO6A1, CCDC150, PCDHB15, RPL12, TFAP2D, TGFB3, GPR146, TRIT1, RXRA, CRTC3, SLC39A6, CD300A, ZSCAN16, MAP4, UBXN4,
EXOSC10, LINC01249, ADAP2, PRRC2C, SCAF8, MORC3, PCYT1A, CTBP2, TUG1, PRPF18, ADAMTS3, TOM1L1, PTAFR, LTV1, THAP9, MBTD1, HDAC8, OGDH, NINL, PARG, RBM12B, MAD1L1, ZNF750, LCA5, PLA2G7,
NOP14, EPM2AIP1, CLDN2, RPS17, DNMT3A, CLEC7A, OLFML3, RASD1, H19, SP140, EEF1A1P12, PDE7A, LTC4S, TRRAP, IL18, NKTR, HPD, EIF3M, REC8, GPRC5D, TAF3, MTRES1, NCF1, YY1, DHX8,
UAP1L1, LOC100130507, C2CD5, LRRN4CL, ENOX1, ZNF516, TGM7, EIF3K, TNKS, ZNF71, RGS21, LRRC19, LOC727916, LINC00593, FTSJ3, FETUB, COXFA4L3, RRP1B, CXorf38, VGLL4, NEMF, ZNF155, UNC93B1, GNB1, ZNF431,
BTF3, SYNCRIP, SMARCA4, DDRGK1, ST6GAL1, ST20, GABRA6, ANKRD53, OC90, AKIRIN2, FBH1, CWC27, RSBN1, HAUS6, ECT2L, TFEC, RBM8A, TAC3, OSBP, TCF20, CPT1B, ITFG2, LRIG2, ZFP41, CYTH4,
NDUFB4, APOC2, CHD1, TAS2R46, CRCP, LINC00597, KCNK2, TASL, DIP2C, PPM1G, BACC1, ARSF, ZNF281, HADHA, MTF2, GAMT, PRR14L, DDX21, LY96, TPGS2, SPACDR, GGA1, VAX1, SH3TC1, ZC3H11A,
HECA, NR1H3, RPL23AP32, LOC202181, FLACC1, LPAR5, DNAH1, SMIM15, DPEP2, WNK1, SDE2, ZFP3, KCNMB3, AS3MT, SRGAP3, RNASE2, ZNF641, LURAP1L, LOC653602, SNRPEP4, TMEM260, TCERG1, TRIM42, CEP120, NR2C2,
CDX1, ATXN7L2, CHTF18, CCDC93, KCTD13, KAT6A, ZNF668, CDC42EP3, ANKRD23, SH3BGRL2, KIAA1328, SVBP, MFN2, FOXN3, AKAP17A, IL6R, ACKR4, SEMA3C, PDCD1, SASH3, LENG9, CSPP1, RAB25, KHDC1L, RPL36,
RPS20, IL3RA, RAB5A, ZNF846, FERMT3, MCF2L, TENT4A, PDE10A, WHRN, RNF34, RANBP2, TIPE2, FBXW10B, ISX, PTPRN2, RBSN, ANKRD44, CASP2, SRSF4, GCC2, LOC440570, CAMSAP1, CLK1, KHDC4, KRTAP13-1,
PHF14, RNPEP, CPAP, SPEN, KDM5B, ARB2A, ARMH4, SMA4, HOXA11, SMARCAD1, CDKN2B, CABLES2, SOCS6, ZNF18, MS4A8, CCDC121, ERGIC3, TOP2B, CYSLTR1, IL7R, SERTAD2, SLC2A5, DCUN1D4, TGIF2LY, DBN1,
RPL10A, ADORA2A-AS1, RHBDF2, SCGN, TYK2, GRIA3, PCDHB8, CATSPER2, LRRC7, FBL, CNOT8, NTN3, ARHGAP25, FOXG1, EMSY, PXYLP1, HNRNPD, MBTPS1, FIGLA, ANKRD36C, DIP2A, SLC25A21, MAPKAPK2, COPG1, CDK9,
PGBD2, LOC389765, LOC100049716, TTTY6B, AMOTL2, ZFP91, DNAJC3, ST3GAL6, PTBP2, CDH2, ADGRF2P, PTCH2, CASP5, HHLA2, HAPSTR1, OAS1, HSF2, CBLB, RHPN1-AS1, TGFBRAP1, PCDHB4, MAP4K5, SPMIP2, LLGL2, BIRC6,
ERCC3, COLGALT1, ZSCAN26, TOMM20, LTBP3, LAD1, C1QA, PTPN6, SYNJ2BP, RICTOR, LARP1BP1, ALG9, NUP35, MPHOSPH10, EP400, TPT1P9, NNAT, BCL11B, OSBPL2, ATF7, GTSF1, RNF20, ZNF883, RBM14, JAML,
BAZ1A, ACACB, TMEM87B, TNFSF11, CELF2, U2AF1, NPLOC4, TRIM56, MMAA, ZNF248, PRELP, GOLGA6L9, SUPT20H, ZKSCAN2, USP42, C2CD4B, HACD4, CMTM7, NCOR1, PCDHGB1, CFDP1, FGD6, CSNK2B, SLAIN1, KMT2E,
DLX5, OCIAD2, SNCAIP, MTCL2, APOBEC3C, GNAI3, CD52, PTP4A2, DOCK8, KATNIP, SYNDIG1, DERL1, SNTG1, SLC4A10, PGM2, ZNF699, TREML2, DIAPH1, SUGT1P1, SMG8, DLEU2, APCDD1, EIF3A, SEC61G, LOC441228,
SLC39A8, CREBRF, UQCRB, AK3, MAMDC4, ZBED8L, ZKSCAN7, NUP160, OR1D4, IFI44L, PROSER1, SMC3, NR2F1-AS1, PCBP2, SARS1, TAF2, MSI1, ZNF436-AS1, RUNX1, GOLGA4, ARGLU1, TIA1, ANP32BP1, WFS1, RHBDL2,
MAPRE2, GNA13, EIF1P3, PDE6A, NCLN, TENM4, EXOC6B, UBAC2, RUBCN, PTPN12, FGF22, DYDC1, ZNF143, DOCK7, SCIN, ACSS2, RPL13AP5, TOMM20P4, TRIM50, NSA2, UNC5A, COPZ2, HSPA6, DCAF5, RBM26,
HAGLR, MTFR1, RPL23, PYCARD, OGA, DSTNP3, SH3GL1, PHAX, TMEM245, CCND2, SNX29P2, GRAMD1B, LOC391322, ELOF1, PARGP1, ABHD14B, ATP6V0A4, CD19, KCNAB3, ZKSCAN1, NR4A1, FBXO42, ZBTB2, GP6, GAGE12J,
LOC220729, RPAIN, TGM3, TP53BP2, GAS5, KDM1A, MALAT1, PCYOX1L, SLC25A31, CCDC174, METTL18, CD37, LILRB5, NDUFS4, OR7C2, HTR1F, CARD16, N4BP1, OTUD3, SMG1, PHKB, NT5C3A, HMOX1, SARDH, RPL13AP6,
ZNF785, USP3, EIF3E, LMNTD2, MDM4, DLX1, CUX2, ZNF236, ZNF738, APPL1, MORC2-AS1, GPRC5A, WDR55, PBDC1, SLC9A2, ZNF318, ZNF394, SRRM1, CLDN16, ANKRD20A7P, TTLL5, C1orf162, EFCAB13, LOC392264, FIP1L1,
LOC283861, STON2, PLA2G4D, RNF2, RFC3, ADRA1A, LRRC46, ZNRF2P1, ANXA13, TLR1, CEP95, TESPA1, NOX1, TXNRD1, CREBBP, GRTP1, OR8H2, MCCD1, HEATR6, PTGS1, CETN3, CCL28, NR2F1, CNN2, LOC100286895,
TIMM10, RPL26, INTS4P1, ARHGAP11A, ACD, SULT1E1, RPL28, SPATA24, HUWE1, RPS4Y1, EIF3LP3, RMDN2, RPL26L1, COPA, CD28, CLEC2D, ZNF334, BTN2A3P, ARHGEF15, POTEJ, DLL1, LIPA, LHX3, OR5D14, PILRB,
CC2D2A, SSX2B, KRTAP3-2, MBD4, NXF2, SFTA3, RGS1, SNHG12, RASD2, ANKRD11, HIP1, TRAPPC9, LEPROTL1, NACAD, GABPA, TPT1P4, MIPOL1, HERC4, LRGUK, BAZ2A, YTHDC1, PHF6, ACVR2B, TRAF2, MTMR4,
PLEKHG6, TMEM179, RPS2, UXT, CCDC185, ENAH, ZCCHC4, NCF1C, GPD1, CLMP, GNAO1, BPNT2, RESF1, PCDHB1, ZNHIT6, SIGLEC17P, OR2A4, F2RL1, ABHD6, ZXDC, NFAT5, CKM, ATP2B4, ZNF140, POLR1D,
BCAS2, CELSR3, CD36, LAMTOR3, GSE1, KCNQ2, ADIPOR2, TNNI3K, PCED1B, TEP1, ERC2-IT1, ZNF154, SHPK, CCPG1, DYNC1LI2, DCHS1, GPR15, SIX4, HSD17B14, AFF4, LOC100287430, NEK1, SGF29, MDH2, KRT35,
PTK2, ALAD, HSF4, ZNF177, THAP2, SRM, IL20RB, TNFRSF6B, JRK, APOBEC3F, ULK1, TLR6, GOLGA6L5P, STEAP4, DSE, GTF3C6, ANP32A, RTKN, SNORD81, WDR70, DENND4C, ZNF555, RPL18AP3, POTEF, PBRM1,
MOGAT2, CADM4, RCSD1, RAB27A, PCDHGA7, SPIRE1, INIP, RPSAP52, HINT3, TINAGL1, IGIP, UBA52, ASCC3, PCNP, LCE3A, PRSS12, SIGLEC7, RBM47, DRAM2, TGS1, SNRNP35, BRICD5, LOC400750, ZNF273, WBP1L,
RPS26, PRAM1, RBM4B, HNRNPH3, RPN2, FTH1, IQSEC3P3, ADAMTS7, PART1, STX6, NXF5, KISS1R, IPO13, LMF1, AGPAT4-IT1, ALOX12, FABP4, LINC01530, KRTAP4-11, RSRC2, CACNG1, ZNF492, LOXL3, VEZT, GPR18,
CCDC50, KIDINS220, TXN2, CNPPD1, OR7A17, GPS2, FAM107B, TAX1BP3, SELENON, ZNF430, SLF1, GAFA3, ZNF211, SRSF6, LRRC25, SRGN, EIF3G, C9orf57, PLCG1, CARD17P, RBM19, ARRB1, HEY1, PFDN5, MAF,
TSC1, PCDHB13, DNM1P46, GOLGA8J, EIF5B, EIF5A, SLC6A4, SLC39A11, SUPV3L1, FRYL, PLEKHG3, DCLK3, PAQR5, CHIT1, RNF6, ZNF605, GPATCH8, ZNF8, RNF168, TCP1P3, GGT8P, TENT5B, LOC100289230, SLCO2B1, ZNF12,
SEMA3B, ZMYND8, C3orf85, NIBAN1, IGF2BP3, TVP23C, MEX3B, TAS2R50, ZNF711, ZNF786, PIKFYVE, PHRF1, TATDN1, NKAIN3, OR6W1P, ERCC1, RPL23A, ACAN, ELP1, EHD4, MAP4K3, YY1P2, DNAJC17, NPTXR, DDX3X,
LAT2, NCR2, BFSP2, ATG2B, CNNM1, KLF4, SLC35B2, NMT2, LBH, GAS2L3, GIMAP5, ZNF292, CXCR1, CREBZF, SEPTIN14, UNC93B5, PRKDC, LOC100132705, ZNF660, UBR5, LOC727799, RNF183, HLA-DQA1, MPP4, NAIP,
NSD3, RPS28, ESCO1, LRP8, ARHGAP45, BTN2A1, CAPZB, FCGRT, PPIL4, CHAMP1, ATXN2L, ABCC12, DCTN6, POM121B, YTHDF3, FYTTD1, ANGEL1, DNTTIP2, NUP98, FNBP1L, CD93, ROR1, SLCO5A1, RSL1D1, UTP20,
RIPOR2, UCP3, CSTF2, GPRC5C, MGC27345, LOC284837, OR10J5, SPMAP1, CASP1, LSR, SLC24A1, SIX1, KIN, CSH2, DUSP29, C14orf119, PGBD1, RPS12, MARCHF6, CARD9, CYBB, KLHL23, ZNF620, RASA1, MYL3,
ST8SIA5, SLC30A2, STATH, HSD17B11, NAA35, FGFR4, RPS2P32, MS4A7, HECW1, SLC38A5, ADORA2A, SATB1, PHKA2, ZNF253, SERPINF1, MAPKBP1, ENC1, HYI, SSR4, ANP32B, UBR1, DDX11L2, UTP11, OR51S1, ZNF547,
FBXO32, MYO1G, PCDHGA12, CEP57, CSAG1, ERCC6L2, ZNF584, RBM7, LINC01521, SOX4, DPY19L1P1, KIF7, CYP2C8, NFX1, NLRC3, AUH, TMEM161A

Low expression (42):
COX18, SLC22A4, TINCR, LINC00896, TCTN1, RBKS, RAB36, RNLS, REXO2, HACL1, ARMC9, STK38L, SLC25A3, HSPB2, ZCCHC2, DRD3, LOC400590, KIAA1671, GATB, CYS1, LOC100130691, GPR75, MIGA1, CCDC160, ACTR3C,
TBC1D2B, SLC60A1, ZNRF3, C2CD2, SLC22A3, LOC554174, ME1, GHR, COL4A4, AADAC, ZNF396, EPPK1, HLF, DLAT, CAPZA1, IZUMO4, WDR5B
